Molluscum contagiosum virus subtype 1 MC140L (gene: MC140L)
Homo sapiens, Enrichr library Virus-Host PPI P-HIPSTer 2020

Set type: human proteins that interact, or are predicted to interact, with a virus or viral protein
Resource: http://phipster.org/

Genes (25):
ABCB11, ABCB4, ABCC1, ABCC8, ABCC9, ABCG8, ATM, CFTR, ESR1, GRB2, ITGA4, SFN, SRC, STAT1, STAT3, TAP1, TAP2, TK1, VCP, YWHAB, YWHAE, YWHAG, YWHAH, YWHAQ, YWHAZ
